Kinase: CDK1 (cyclin dependent kinase 1)
Species: Homo sapiens
Database: KEA3, mentha library
Content: binding partners from mentha

Interacting proteins (235):
AAR2 ABL1 ACADVL ALYREF ANAPC4 ANG ARID4A ASCC3 ATP2A2 ATP6V0D1 AURKB BAG3 BARD1 BCL2 BCL2L1 BIRC5 BOLA2B BRCA1 BTRC BUB1 CCDC102B CCDC6 CCDC8 CCNA1 CCNA2
CCNB1 CCNB1IP1 CCNB2 CCND1 CCND3 CCNE1 CCNF CCNK CCNQ CCP110 CCT4 CCT5 CCT7 CD8A CDC20 CDC25B CDC25C CDC37 CDC6 CDCA2 CDCA5 CDK1 CDK13 CDK17 CDK2
CDK3 CDK7 CDKN1A CDKN1B CDKN1C CDKN3 CDT1 CHEK1 CIITA CILK1 CKS1B CKS2 CNOT7 COX15 CSN2 CSNK2A1 CUTA CUX1 CXCR1 DAB2 DCD DCTN6 DLG5 DLGAP5 DLST
DNM1L DSP E2F1 EEF2K EGFR EIF2AK2 EP300 EPN1 ERH ESCO1 EZH2 FANCA FANCC FANCG FBL FBXO5 FBXO6 FEN1 FLG2 FN1 FOXM1 FOXO1 FYN FZR1 GADD45A
GADD45B GADD45G GATA2 GFAP GLI1 GMNN H1-0 H1-1 H1-3 H1-5 H4C16 HDGF HMGA1 HMGB1 HRNR HSD17B10 HSP90AA1 HSPA4 HSPB1 HTRA2 HUWE1 IFI16 IKZF5 IL16 IL3RA
INCENP ITGA4 JAK3 JUN JUP KAT5 KATNAL2 KCND3 KDM4A KIF11 KIF26B KMT2E KPRP LATS1 LMNB1 LYN LYZ LZTS1 MAP4 MARCKS MBP MGMT MKI67 MLKL MOB2
MSI2 MVD MYC MYT1 NCAPD2 NCAPG NCAPH NDE1 NDEL1 NF2 NFKB1 NSFL1C NTRK1 NUCLEOLIN OBSL1 OTUB1 PAK6 PBK PCBP1 PKMYT1 PML PPM1B PPP1CA PPP1CC PPP1R13L
PPP2R1A PPP2R1B PRC1 PRKCB PSMA6 PTMA RACGAP1 RB1 RBMXL2 RELB REPS2 RGCC RNF2 RNPS1 RPA1 RRM2 RUNX1 RYK SAFB SAMHD1 SCYL2 SDHA SFN SIRT1 SKP2
SLBP SLC25A5 SNW1 SORT1 SOX2 SP1 SPAG5 SQSTM1 SSBP1 STAU1 TCP1 TFDP1 TMEM165 TNNC1 TP53 TP53BP1 TSC1 TSPYL2 TXN UBC UBE2I UCHL1 UHRF2 UIMC1 USP16
USP19 USP22 USP32 USP45 VCAM1 VCP VDAC1 WEE1 ZBTB16 ZNF746
